USF1 (upstream transcription factor 1) (part 4 of 7)
Homo sapiens, GTRD 20.06

Method: at least one ChIP-seq meta-cluster of the factor in the promoter, -1000 to +100 bp from the transcription start site

Bound genes, continued:
ENSG00000280073, ENSG00000280117, ENSG00000280122, ENSG00000280129, ENSG00000280132, ENSG00000280138, ENSG00000280143, ENSG00000280161, ENSG00000280163, ENSG00000280168, ENSG00000280177, ENSG00000280186, ENSG00000280187, ENSG00000280194, ENSG00000280198, ENSG00000280201, ENSG00000280205, ENSG00000280211, ENSG00000280221, ENSG00000280233, ENSG00000280247, ENSG00000280248, ENSG00000280262, ENSG00000280277, ENSG00000280302,
ENSG00000280303, ENSG00000280311, ENSG00000280321, ENSG00000280331, ENSG00000280351, ENSG00000280367, ENSG00000280377, ENSG00000280400, ENSG00000280414, ENSG00000280417, ENSG00000280419, ENSG00000280420, ENSG00000280426, ENSG00000280440, ENSG00000280530, ENSG00000280537, ENSG00000280571, ENSG00000280607, ENSG00000280671, ENSG00000280717, ENSG00000280734, ENSG00000280744, ENSG00000280755, ENSG00000280778, ENSG00000280890,
ENSG00000280893, ENSG00000280916, ENSG00000280987, ENSG00000281010, ENSG00000281039, ENSG00000281112, ENSG00000281126, ENSG00000281311, ENSG00000281348, ENSG00000281501, ENSG00000281620, ENSG00000281641, ENSG00000281656, ENSG00000281808, ENSG00000281880, ENSG00000281938, ENSG00000282199, ENSG00000282278, ENSG00000282381, ENSG00000282527, ENSG00000282682, ENSG00000282804, ENSG00000282827, ENSG00000282836, ENSG00000282840,
ENSG00000282870, ENSG00000282890, ENSG00000282907, ENSG00000282988, ENSG00000282995, ENSG00000282996, ENSG00000283040, ENSG00000283108, ENSG00000283117, ENSG00000283138, ENSG00000283141, ENSG00000283142, ENSG00000283143, ENSG00000283156, ENSG00000283162, ENSG00000283189, ENSG00000283201, ENSG00000283208, ENSG00000283224, ENSG00000283228, ENSG00000283234, ENSG00000283245, ENSG00000283251, ENSG00000283253, ENSG00000283263,
ENSG00000283299, ENSG00000283321, ENSG00000283352, ENSG00000283411, ENSG00000283430, ENSG00000283467, ENSG00000283515, ENSG00000283525, ENSG00000283528, ENSG00000283549, ENSG00000283563, ENSG00000283577, ENSG00000283580, ENSG00000283590, ENSG00000283619, ENSG00000283627, ENSG00000283635, ENSG00000283679, ENTPD1, ENTPD1-AS1, ENTPD2, ENTPD3, ENTPD3-AS1, ENTPD4, ENTPD5,
ENTPD6, ENTPD7, ENTPD8, ENTR1, ENTREP1, ENTREP3, ENY2, EOGT, EOLA1, EOLA1-DT, EOLA2, EOLA2-DT, EP300, EP300-AS1, EP400, EP400P1, EPAS1, EPB41, EPB41L1, EPB41L2, EPB41L4A, EPB41L4B, EPB41L5, EPB42, EPC1,
EPC1-AS1, EPC2, EPCAM, EPCIP-AS1, EPDR1, EPG5, EPHA1, EPHA10, EPHA2, EPHA3, EPHA4, EPHA6, EPHA7, EPHB1, EPHB2, EPHB3, EPHB4, EPHB6, EPHX1, EPHX2, EPM2A, EPM2A-DT, EPM2AIP1, EPN1, EPN2,
EPN2-AS1, EPN3, EPOR, EPRS1, EPS15, EPS15-AS1, EPS15L1, EPS8, EPS8L1, EPS8L2, EPSTI1, EPX, ERAL1, ERAP1, ERAS, ERBB2, ERBB3, ERBIN, ERC1, ERCC1, ERCC2, ERCC3, ERCC4, ERCC5, ERCC6,
ERCC6L, ERCC6L2, ERCC6L2-AS1, ERCC8, EREG, ERF, ERFE, ERFL, ERG28, ERGIC1, ERGIC2, ERGIC3, ERH, ERI1, ERI2, ERI3, ERI3-IT1, ERICH1, ERICH3, ERICH6, ERICH6-AS1, ERLEC1, ERLIN1, ERLIN2, ERLN,
ERMAP, ERMARD, ERMN, ERMP1, ERN1, ERN2, ERO1A, ERO1B, ERP29, ERP44, ERRFI1, ERVE-5, ERVFRD-1, ERVK3-1, ERVMER34-1, ERVV-2, ERVW-1, ESAM, ESAM-AS1, ESCO1, ESCO2, ESD, ESF1, ESPL1, ESPN,
ESPNL, ESR1, ESR2, ESRP1, ESRP2, ESRRA, ESRRG, ESS2, ESYT1, ESYT2, ESYT3, ETAA1, ETF1, ETFA, ETFB, ETFBKMT, ETFDH, ETFRF1, ETHE1, ETNK1, ETNK1-DT, ETNK2, ETS1, ETS2, ETV1,
ETV2, ETV3, ETV4, ETV5, ETV6, EVA1A, EVA1C, EVC, EVI5, EVI5L, EVL, EVPL, EVPLL, EWSAT1, EWSR1, EXD1, EXD2, EXD3, EXO1, EXO5, EXOC1, EXOC2, EXOC3, EXOC3L1, EXOC3L4,
EXOC4, EXOC5, EXOC5P1, EXOC6, EXOC6B, EXOC7, EXOC8, EXOG, EXOSC1, EXOSC10, EXOSC2, EXOSC3, EXOSC4, EXOSC5, EXOSC6, EXOSC7, EXOSC8, EXOSC9, EXPH5, EXT1, EXT2, EXTL1, EXTL2, EXTL3, EXTL3-AS1,
EYA1, EYA2, EYA2-AS1, EYA3, EYS, EZH1, EZH2, EZHIP, EZR, EZR-AS1, F10, F11-AS1, F11R, F12, F2, F2R, F2RL3, F3, F5, F7, F8, FA2H, FAABTP, FAAH, FAAH2,
FAAP100, FAAP20, FAAP24, FABP1, FABP3, FABP4, FABP5, FABP5P3, FABP6, FABP9, FADD, FADS1, FADS2, FADS6, FAF1, FAF2, FAH, FAHD1, FAHD2A, FAHD2B, FAIM, FAIM2, FALEC, FAM107B, FAM110A,
FAM110B, FAM111A, FAM111A-DT, FAM114A1, FAM114A2, FAM117A, FAM117B, FAM120A, FAM120AOS, FAM120B, FAM120C, FAM124A, FAM124B, FAM131A, FAM131B, FAM131B-AS2, FAM131C, FAM133B, FAM135A, FAM135A-AS1, FAM13A, FAM13B, FAM13C, FAM149B1, FAM149DP,
FAM151B, FAM151B-DT, FAM156A, FAM161A, FAM161B, FAM162A, FAM167A, FAM167A-AS1, FAM167B, FAM168A, FAM168B, FAM169BP, FAM171A2, FAM171B, FAM174B, FAM174C, FAM178B, FAM180A, FAM184A, FAM184B, FAM185A, FAM187A, FAM193A, FAM193B, FAM199X,
FAM204A, FAM20B, FAM20C, FAM216A, FAM217B, FAM218A, FAM219A, FAM219B, FAM21EP, FAM220A, FAM221A, FAM221B, FAM222A, FAM222A-AS1, FAM222B, FAM227A, FAM227B, FAM228A, FAM228B, FAM229A, FAM229B, FAM234A, FAM234B, FAM238A, FAM241A,
FAM241B, FAM242A, FAM24B, FAM32A, FAM3A, FAM3C, FAM3D, FAM41C, FAM43A, FAM47E, FAM47E-STBD1, FAM50A, FAM50B, FAM53A, FAM53B, FAM66B, FAM66C, FAM76A, FAM76B, FAM78A, FAM78B, FAM81A, FAM86B1, FAM86B3P, FAM86C1P,
FAM86C2P, FAM86DP, FAM86EP, FAM86FP, FAM86GP, FAM86HP, FAM86JP, FAM86KP, FAM86MP, FAM89A, FAM89B, FAM8A1, FAM90A1, FAM91A1, FAN1, FANCA, FANCB, FANCD2, FANCE, FANCG, FANCI, FANCL, FANCM, FANK1, FANK1-AS1,
FAP, FAR1, FAR2, FAR2P2, FAR2P3, FARP1, FARP2, FARS2, FARSA, FARSA-AS1, FARSB, FAS, FASN, FASTK, FASTKD1, FASTKD2, FASTKD3, FASTKD4, FASTKD5, FAT3, FAU, FAUP4, FAXC, FAXDC2, FBF1,
FBH1, FBL, FBLN2, FBLN7, FBN1, FBN1-DT, FBN2, FBN3, FBRS, FBRSL1, FBXL12, FBXL13, FBXL14, FBXL15, FBXL16, FBXL17, FBXL18, FBXL19, FBXL19-AS1, FBXL2, FBXL20, FBXL3, FBXL4, FBXL5, FBXL6,
FBXL8, FBXL9P, FBXO10, FBXO11, FBXO15, FBXO16, FBXO17, FBXO2, FBXO21, FBXO22, FBXO24, FBXO25, FBXO27, FBXO28, FBXO3, FBXO30, FBXO31, FBXO32, FBXO33, FBXO34, FBXO34-AS1, FBXO36, FBXO38, FBXO4, FBXO41,
FBXO42, FBXO43, FBXO45, FBXO46, FBXO48, FBXO5, FBXO6, FBXO7, FBXO8, FBXO9, FBXW11, FBXW2, FBXW4, FBXW5, FBXW7, FBXW8, FBXW9, FCAMR, FCF1, FCGRT, FCHO1, FCHO2, FCHSD1, FCHSD2, FCMR,
FCRL1, FCRLB, FCSK, FDFT1, FDPS, FDX2, FDXACB1, FDXR, FECH, FEM1A, FEM1B, FEM1C, FEN1, FER, FER1L4, FER1L5, FER1L6-AS1, FERMT1, FERMT2, FERMT3, FERRY3, FEV, FEZ2, FFAR2, FGD3,
FGD4, FGD5-AS1, FGD6, FGF11, FGF12-AS2, FGF14, FGF14-AS2, FGF14-IT1, FGF18, FGF19, FGF22, FGF8, FGF9, FGFBP2, FGFR1, FGFR1OP2, FGFR2, FGFR3, FGFR3P2, FGFR3P6, FGFR4, FGFRL1, FGG, FGGY, FGL1,
FH, FHAD1, FHDC1, FHIP1A, FHIP1A-DT, FHIP1B, FHIP2A, FHIP2B, FHIT, FHL1, FHL1P1, FHL2, FHL3, FHOD1, FHOD3, FIBP, FICD, FIG4, FIGNL1, FILIP1L, FIP1L1, FIRRE, FIRRM, FIS1, FITM1,
FITM2, FIZ1, FJX1, FKBP10, FKBP11, FKBP14, FKBP15, FKBP1A, FKBP1B, FKBP2, FKBP3, FKBP4, FKBP5, FKBP7, FKBP8, FKBP9, FKBPL, FKRP, FKTN, FKTN-AS1, FLAD1, FLCN, FLG-AS1, FLI1, FLII,
FLJ13224, FLJ30679, FLJ33534, FLJ38576, FLJ46284, FLNA, FLNB, FLNB-AS1, FLNC-AS1, FLOT1, FLOT2, FLRT3, FLT3, FLT3LG, FLT4, FLVCR1, FLVCR1-DT, FLVCR2, FLYWCH1, FLYWCH1-AS1, FLYWCH2, FMC1, FMC1-LUC7L2, FMN1, FMNL2,
FMNL3, FMO4, FMO5, FMR1, FMR1-AS1, FN1, FN3K, FN3KRP, FNBP1, FNBP1L, FNBP4, FNDC1, FNDC1-AS1, FNDC11, FNDC3A, FNDC3B, FNDC4, FNIP1, FNIP2, FNTA, FNTB, FO704657.1, FOCAD, FOCAD-AS1, FOS,
FOSB, FOSL1, FOSL2, FOSL2-AS1, FOXA1, FOXA3, FOXB2, FOXD1, FOXD2, FOXD3, FOXD3-AS1, FOXJ1, FOXJ2, FOXJ3, FOXK1, FOXK2, FOXL1, FOXL2NB, FOXM1, FOXN2, FOXN3, FOXN3-AS1, FOXO1, FOXO3, FOXO4,
FOXP1, FOXP3, FOXP4, FOXP4-AS1, FOXRED1, FOXRED2, FP565171.1, FPGS, FPGT, FPGT-TNNI3K, FPR2, FRA10AC1, FRAS1, FRAT1, FRAT2, FRG1, FRG1-DT, FRG1BP, FRG1CP, FRG1HP, FRG1JP, FRMD3, FRMD4A, FRMD5, FRMD6,
FRMD6-AS1, FRMD8, FRMPD1, FRRS1, FRS2, FRS3, FRY, FRYL, FSAF1, FSCN1, FSD1, FSD1L, FSD2, FSHR, FSIP1, FSIP2, FST, FSTL3, FSTL4, FSTL5, FTCD, FTCDNL1, FTH1, FTL, FTO,
FTSJ1, FTSJ3, FTX, FUBP1, FUBP3, FUCA1, FUCA2, FUNDC1, FUNDC2, FUOM, FUS, FUT1, FUT4, FUT5, FUT6, FUT8, FUZ, FXN, FXR1, FXR2, FXYD3, FXYD4, FXYD5, FXYD6, FXYD7,
FYCO1, FYN, FYRD1, FYTTD1, FZD1, FZD2, FZD3, FZD4, FZD4-DT, FZD5, FZD6, FZD7, FZD8, FZD9, FZR1, G0S2, G2E3, G3BP1, G3BP2, G6PC3, G6PD, GAA, GAB1, GAB2, GAB3,
GABARAP, GABARAPL1, GABARAPL2, GABBR1, GABPA, GABPB1, GABPB2, GABRA4, GABRA5, GABRB3, GAD1, GADD45A, GADD45B, GADD45G, GADD45GIP1, GADL1, GAK, GAL, GAL3ST1, GALC, GALE, GALK1, GALK2, GALM, GALNS,
GALNT1, GALNT10, GALNT11, GALNT12, GALNT14, GALNT18, GALNT2, GALNT4, GALNT5, GALNT6, GALNT7, GALNT7-DT, GALNT9, GALNTL5, GALNTL6, GALP, GALT, GAMT, GAN, GANAB, GANC, GAPDH, GAPDHS, GAPVD1, GAR1,
GAR1-DT, GAREM1, GAREM2, GARIN1B, GARIN5A, GARNL3, GARRE1, GARS1, GART, GAS1, GAS2L1, GAS2L3, GAS5, GAS7, GASK1B, GASK1B-AS1, GATA1, GATA2, GATA3, GATA3-AS1, GATA4, GATA5, GATA6, GATA6-AS1, GATAD1,
GATAD2A, GATAD2B, GATB, GATC, GATD1, GATD1-DT, GATM, GBA1, GBA1LP, GBA2, GBE1, GBF1, GBX1, GBX2, GCA, GCAT, GCAWKR, GCC1, GCC2, GCC2-AS1, GCDH, GCFC2, GCGR, GCH1, GCHFR,
GCK, GCKR, GCLC, GCLM, GCN1, GCNT1, GCNT2, GCNT3, GCSAML, GCSH, GDA, GDAP1, GDAP1L1, GDAP2, GDE1, GDF1, GDF11, GDF15, GDF5, GDF6, GDF9, GDI1, GDI2, GDNF, GDPD1,
GDPD3, GDPD5, GDPGP1, GEM, GEMIN2, GEMIN4, GEMIN5, GEMIN6, GEMIN7, GEMIN8, GEN1, GET1, GET3, GET4, GFAP, GFER, GFI1, GFI1B, GFM1, GFM2, GFOD1, GFOD2, GFOD3P, GFPT1, GFRA2,
GFUS, GGA1, GGA2, GGA3, GGACT, GGCT, GGCTP1, GGCX, GGH, GGN, GGNBP2, GGPS1, GGT1, GGT5, GGT6, GGT7, GGTA1, GH1, GH2, GHDC, GHET1, GHITM, GHRHR, GID4, GID8,
GIGYF2, GIHCG, GIMAP2, GIMAP5, GIN1, GINM1, GINS1, GINS2, GINS3, GINS4, GIPC1, GIPC2, GIPR, GIRGL, GIT1, GIT2, GJB2, GJC1, GJC3, GJD2, GJD2-DT, GK, GK5, GKAP1, GLA,
GLB1, GLB1L, GLB1L3, GLCCI1, GLCE, GLDC, GLE1, GLG1, GLI1, GLI2, GLI4, GLIPR1L2, GLIPR2, GLIS2, GLIS2-AS1, GLIS3, GLMN, GLMP, GLO1, GLOD4, GLP2R, GLRA1, GLRA3, GLRB, GLRX2,
GLRX3, GLRX3P1, GLRX5, GLS, GLS2, GLT8D1, GLT8D2, GLTC1, GLTP, GLUD1, GLUD1P3, GLUL, GLYATL1-AS1, GLYCTK, GLYR1, GM2A, GMCL1, GMDS, GMDS-DT, GMEB1, GMEB2, GMFB, GMFG, GMIP, GMNC,
GMNN, GMPPA, GMPPB, GMPR, GMPR2, GMPS, GNA11, GNA12, GNA13, GNA14-AS1, GNA15, GNA15-DT, GNAI1, GNAI2, GNAI3, GNAL, GNAO1, GNAO1-DT, GNAQ, GNAS, GNAS-AS1, GNAT1, GNAT2, GNAT3, GNAZ,
GNB1, GNB1-DT, GNB1L, GNB2, GNB4, GNB5, GNE, GNG12, GNG12-AS1, GNG2, GNG4, GNG5, GNG7, GNL1, GNL2, GNL3, GNL3L, GNLY, GNMT, GNPAT, GNPDA1, GNPDA2, GNPNAT1, GNPTAB, GNPTG,
GNRH2, GNRHR2, GNS, GOLGA1, GOLGA2, GOLGA3, GOLGA4, GOLGA4-AS1, GOLGA5, GOLGA6A, GOLGA6L2, GOLGA7, GOLGA8A, GOLGA8B, GOLGB1, GOLIM4, GOLM1, GOLM2, GOLPH3, GOLPH3L, GOLT1A, GOLT1B, GON4L, GON7, GOPC,
GORAB, GORAB-AS1, GORASP1, GORASP2, GOSR1, GOSR2, GOT1, GOT1-DT, GOT2, GOT2P6, GP6, GPA33, GPAA1, GPALPP1, GPAM, GPANK1, GPAT3, GPAT4, GPATCH11, GPATCH2, GPATCH2L, GPATCH3, GPATCH4, GPATCH8, GPBAR1,
GPBP1, GPBP1L1, GPC2, GPC3, GPC4, GPC5, GPCPD1, GPD1, GPD1L, GPD2, GPER1, GPHN, GPHRA, GPHRB, GPI, GPKOW, GPLD1, GPM6A, GPM6B, GPN1, GPN2, GPN3, GPNMB, GPR107, GPR108,
GPR137, GPR137B, GPR137C, GPR143, GPR146, GPR155, GPR156, GPR158, GPR15LG, GPR160, GPR162, GPR17, GPR173, GPR176, GPR176-DT, GPR180, GPR19, GPR199P, GPR27, GPR3, GPR35, GPR37, GPR39, GPR55, GPR6,
GPR61, GPR68, GPR85, GPR89P, GPRASP3, GPRC5A, GPRC5B, GPRC5C, GPRC5D-AS1, GPRC6A, GPRIN3, GPS1, GPS2, GPSM1, GPSM2, GPSM3, GPT2, GPX1, GPX3, GPX4, GPX7, GRAMD1A, GRAMD1C, GRAMD2A, GRAMD2B,
GRAMD4, GRB10, GRB14, GRB2, GRB7, GREB1, GREM1-AS1, GRHL1, GRHL2, GRHL2-DT, GRHL3, GRHPR, GRIA1, GRIA2, GRIA4, GRID1, GRID2, GRIFIN, GRIK4, GRIN1, GRIN2A, GRIN2C, GRIN3B, GRINA, GRIP1,
GRIPAP1, GRK1, GRK2, GRK3, GRK3-AS1, GRK4, GRK5, GRK5-AS1, GRK6, GRM1, GRM2, GRM4, GRM5, GRM7, GRM7-AS3, GRM8, GRN, GRPEL1, GRPEL2, GRSF1, GRTP1, GRWD1, GRXCR2, GS1-24F4.2, GSAP,
GSDMA, GSDMC, GSDMD, GSDME, GSE1, GSE1-AS1, GSEC, GSG1L, GSK3A, GSK3B, GSK3B-DT, GSKIP, GSN, GSPT1, GSPT2, GSR, GSS, GSTA4, GSTCD, GSTK1, GSTM2, GSTM3, GSTM4, GSTO1, GSTO2,
GSTP1, GSTZ1, GSX1, GSX2, GTF2A1, GTF2A1-AS1, GTF2A2, GTF2B, GTF2E1, GTF2E2, GTF2F1, GTF2F2, GTF2H1, GTF2H2C, GTF2H3, GTF2H4, GTF2H5, GTF2I, GTF2IP12, GTF2IP4, GTF2IRD1, GTF2IRD1P1, GTF3A, GTF3C1, GTF3C2,
GTF3C2-AS2, GTF3C3, GTF3C4, GTF3C5, GTF3C6, GTPBP1, GTPBP2, GTPBP3, GTPBP4, GTPBP6, GTPBP8, GTSE1, GTSE1-DT, GTSF1, GUCD1, GUCY1A1, GUCY1A2, GUCY1B1, GUCY2C, GUCY2GP, GUF1, GUK1, GULP1, GUSB, GUSBP1,
GUSBP11, GUSBP12, GUSBP2, GUSBP5, GVQW3, GXYLT1, GXYLT2, GYG1, GYPA, GYPE, GYS1, GZF1, H1-0, H1-10, H1-2, H1-3, H1-4, H1-5, H1-9P, H2AC10P, H2AC11, H2AC12, H2AC13, H2AC14, H2AC15,
H2AC16, H2AC17, H2AC20, H2AC21, H2AC25, H2AC4, H2AC6, H2AC7, H2AC8, H2AJ, H2AX, H2AZ1, H2AZ2, H2AZ2-DT, H2BC10, H2BC11, H2BC12, H2BC13, H2BC15, H2BC16P, H2BC17, H2BC21, H2BC26, H2BC27P, H2BC3,
H2BC4, H2BC5, H2BC6, H2BC7, H2BC8, H2BC9, H3-3A, H3-3B, H3C1, H3C10, H3C11, H3C12, H3C5P, H3C6, H3C7, H3C9P, H3P1, H3P41, H3Y1, H4C1, H4C11, H4C12, H4C13, H4C16, H4C2,
H4C3, H4C4, H4C5, H4C6, H4C8, H6PD, HAAO, HABP4, HACD1, HACD2, HACD3, HACD4, HACE1, HACL1, HACL2, HADH, HADHA, HADHB, HAGH, HAGHL, HAGLR, HAND2-AS1, HAP1, HAPLN1, HAPSTR1,
HAR1B, HARBI1, HARS1, HARS2, HAS1, HAS2-AS1, HAS3, HASPIN, HAT1, HAUS1, HAUS2, HAUS3, HAUS4, HAUS5, HAUS5-DT, HAUS6, HAUS7, HAUS8, HAVCR1, HAVCR2, HAX1, HBB, HBD, HBEGF, HBP1,
HBQ1, HBS1L, HBZP1, HCCS, HCCS-DT, HCFC1, HCFC1R1, HCFC2, HCG15, HCG18, HCG20, HCG25, HCG27, HCG9, HCLS1, HCN1, HCN3, HCP5, HCRTR1, HDAC1, HDAC10, HDAC11, HDAC11-AS1, HDAC2, HDAC3,
HDAC4, HDAC4-AS1, HDAC5, HDAC6, HDAC7, HDAC8, HDDC3, HDGF, HDGFL2, HDGFL3, HDHD2, HDHD3, HDHD5, HDHD5-AS1, HDIP1, HDLBP, HEATR1, HEATR3, HEATR4, HEATR5A, HEATR5A-DT, HEATR5B, HEATR6, HEBP1, HEBP2,
HECA, HECTD1, HECTD2, HECTD3, HECTD4, HECW1, HECW2, HECW2-AS1, HEG1, HEIH, HELB, HELLS, HELQ, HELT, HELZ, HELZ2, HEMGN, HEMK1, HEMK2, HENMT1, HEPACAM2, HEPH, HERC1, HERC2P2, HERC3,
HERC4, HERC5, HERC6, HERPUD1, HERPUD2, HERPUD2-AS1, HES1, HES2, HES3, HES4, HES6, HES7, HESX1, HEXA, HEXA-AS1, HEXB, HEXD, HEXIM1, HEXIM2, HEXIM2-AS2, HEY1, HEY2, HEY2-AS1, HEYL, HFE,
HFM1, HGD, HGFAC, HGH1, HGS, HGSNAT, HHAT, HHATL, HHATL-AS1, HHLA1, HIBADH, HIBCH, HIC1, HID1, HIF1A, HIF1A-AS3, HIF1AN, HIF3A, HIGD1A, HIGD2A, HIGD2B, HIKESHI, HILPDA, HILPDA-AS1, HINFP,
HINT1, HINT2, HINT3, HIP1, HIP1R, HIPK1, HIPK1-AS1, HIPK2, HIPK3, HIRA, HIRIP3, HIST1H3B, HIVEP1, HIVEP2, HIVEP3, HJURP, HJV, HK1, HK2, HK2-DT, HLA-A, HLA-DMA, HLA-DPA1, HLA-DPB1, HLA-E,
HLA-F-AS1, HLA-G, HLCS, HLCS-AS1, HLF, HLTF, HLTF-AS1, HLX, HM13, HM13-AS1, HM13-IT1, HMBOX1, HMBS, HMCES, HMCN1, HMCN2, HMG20A, HMG20B, HMGA1, HMGA2, HMGA2-AS1, HMGB1, HMGB1P31, HMGB2, HMGB3,
HMGB3P22, HMGCL, HMGCR, HMGCS1, HMGN1, HMGN2, HMGN3, HMGN3-AS1, HMGN4, HMGN5, HMGXB3, HMGXB4, HMMR, HMOX1, HMOX2, HMSD, HMX1, HNF1A, HNF4A, HNF4A-AS1, HNF4G, HNRNPA0, HNRNPA1, HNRNPA1P49, HNRNPA2B1,
HNRNPA3, HNRNPAB, HNRNPC, HNRNPD, HNRNPDL, HNRNPF, HNRNPH1, HNRNPH1P1, HNRNPH2, HNRNPH3, HNRNPK, HNRNPL, HNRNPLL, HNRNPM, HNRNPR, HNRNPU, HNRNPUL1, HNRNPUL2, HNRNPUL2-BSCL2, HOGA1, HOMER1, HOMER2, HOMER3, HOMEZ, HOOK1,
HOOK2, HOOK3, HOTAIRM1, HOXA-AS3, HOXA1, HOXA10-AS, HOXA10-HOXA9, HOXA11, HOXA11-AS, HOXA2, HOXA3, HOXA4, HOXA5, HOXA6, HOXA7, HOXA9, HOXB-AS1, HOXB-AS3, HOXB1, HOXB2, HOXB3, HOXB5, HOXB6, HOXB7, HOXB8,
HOXB9, HOXC-AS1, HOXC10, HOXC11, HOXC12, HOXC13, HOXC4, HOXC5, HOXC6, HOXC9, HOXD1, HOXD10, HOXD11, HOXD13, HOXD3, HOXD8, HOXD9, HP1BP3, HPCA, HPCAL1, HPCAL4, HPD, HPDL, HPF1, HPGD,
HPN, HPRT1, HPS1, HPS3, HPS4, HPS5, HPS6, HPSE, HPX, HRAS, HRC, HRH1, HRH2, HRH3, HRK, HROB, HS1BP3, HS1BP3-IT1, HS2ST1, HS3ST1, HS3ST2, HS3ST3A1, HS3ST3B1, HS3ST5, HS6ST1,
HSBP1, HSBP1L1, HSCB, HSD11B1-AS1, HSD11B1L, HSD11B2, HSD17B1, HSD17B1-AS1, HSD17B10, HSD17B11, HSD17B12, HSD17B14, HSD17B2, HSD17B3-AS1, HSD17B4, HSD17B6, HSD17B8, HSD3B7, HSD52, HSDL1, HSDL2, HSF1, HSF2, HSF2BP, HSF4,
HSP90AA1, HSP90AB1, HSP90B1, HSPA12A, HSPA13, HSPA14, HSPA1A, HSPA1B, HSPA1L, HSPA2, HSPA2-AS1, HSPA4, HSPA4L, HSPA5, HSPA5-DT, HSPA6, HSPA8, HSPA9, HSPB1, HSPB6, HSPB9, HSPBAP1, HSPBP1, HSPD1, HSPE1,
HSPE1-MOB4, HSPG2, HSPH1, HTATIP2, HTATSF1, HTD2, HTR3A, HTR3D, HTR5A, HTR7, HTR7P1, HTRA2, HTRA3, HTT, HTT-AS, HUS1, HUWE1, HVCN1, HYAL1, HYAL2, HYAL3, HYCC1, HYCC2, HYI, HYI-AS1,
HYKK, HYLS1, HYMAI, HYOU1, HYPK, IAH1, IARS1, IARS2, IBA57, IBA57-DT, IBTK, ICA1, ICA1L, ICAM1, ICAM2, ICAM3, ICAM4-AS1, ICAM5, ICE1, ICE2, ICMT, ICMT-DT, ID1, ID2, ID2-AS1,
IDE, IDH1, IDH1-AS1, IDH2, IDH3A, IDH3B, IDH3G, IDI1, IDI2-AS1, IDNK, IDS, IDUA, IER2, IER3IP1, IER5, IER5L, IFFO1, IFFO2, IFI16, IFI27, IFI27L1, IFI27L2, IFI30, IFI35, IFI6,
IFIT3, IFIT5, IFITM10, IFNA1, IFNA8, IFNAR1, IFNAR2, IFNGR1, IFNGR2, IFNL1, IFNLR1, IFRD1, IFRD2, IFT122, IFT140, IFT172, IFT20, IFT25, IFT27, IFT38, IFT43, IFT46, IFT52, IFT54, IFT56,
IFT57, IFT70A, IFT70B, IFT74, IFT74-AS1, IFT80, IFT81, IFT88, IFTAP, IGBP1, IGDCC4, IGF1R, IGF2BP1, IGF2BP2, IGF2BP3, IGF2R, IGFBP2, IGFBP3, IGFBP6, IGFBP7-AS1, IGFL4, IGFLR1, IGHD4-17, IGHD5-18, IGHJ2,
IGHJ2P, IGHJ3, IGHJ4, IGHMBP2, IGHV1-2, IGHV1-3, IGHV1-67, IGHV7-81, IGHVIII-25-1, IGKV3-20, IGKV6D-41, IGLJCOR18, IGLV1-36, IGLV1-47, IGLV1-51, IGLV2-23, IGLV3-21, IGLV3-22, IGLV4-69, IGLV6-57, IGLV9-49, IGLVV-66, IGSF10, IGSF11, IGSF21,
IGSF22, IGSF3, IGSF8, IGSF9, IGSF9B, IK, IKBIP, IKBKB, IKBKB-DT, IKBKG, IKZF1, IKZF2, IKZF3, IKZF4, IKZF5, IL10RA, IL10RB, IL11RA, IL12A, IL12A-AS1, IL12B, IL12RB2, IL13, IL15, IL15RA,
IL16, IL17D, IL17RA, IL17RB, IL17RC, IL17RD, IL18R1, IL18RAP, IL19, IL1R1, IL1R2, IL1RAP, IL1RAPL2, IL1RN, IL20, IL20RA, IL21R, IL21R-AS1, IL23A, IL23R, IL2RB, IL32, IL34, IL40, IL4I1,
IL4R, IL5, IL5RA, IL6R, IL6ST, IL6ST-DT, IL7, IL7R, IL9, ILDR2, ILF2, ILF3, ILF3-DT, ILK, ILKAP, ILRUN, ILRUN-AS1, IMMP1L, IMMP2L, IMMT, IMP3, IMP4, IMPA1, IMPA2, IMPACT,
IMPDH1, IMPDH2, IMPG1, INAFM1, INAVA, INCA1, INCENP, INF2, ING1, ING2, ING2-DT, ING3, ING4, ING5, INGX, INHA, INHBA, INHBE, INIP, INKA1, INKA2, INKA2-AS1, INO80, INO80B, INO80B-WBP1,
INO80C, INO80D, INO80E, INPP1, INPP4A, INPP4B, INPP5A, INPP5B, INPP5D, INPP5F, INPP5K, INPPL1, INSC, INSIG1, INSIG1-DT, INSIG2, INSL6, INSM1, INSR, INSYN1, INTS1, INTS10, INTS11, INTS12, INTS13,
INTS14, INTS15, INTS2, INTS3, INTS4, INTS5, INTS6, INTS6-AS1, INTS6L, INTS6L-AS1, INTS7, INTS8, INTS9, INTU, INVS, IP6K1, IP6K2, IP6K3, IPMK, IPO11, IPO13, IPO4, IPO5, IPO7, IPO8,
IPO9, IPO9-AS1, IPPK, IQANK1, IQCB1, IQCC, IQCE, IQCF4P, IQCH, IQCH-AS1, IQCJ, IQCK, IQGAP1, IQGAP2, IQGAP3, IQSEC1, IQUB, IRAG1, IRAG1-AS1, IRAG2, IRAK1, IRAK1BP1, IRAK2, IRAK3, IRAK4,
IREB2, IRF1, IRF2, IRF2-DT, IRF2BP1, IRF2BP2, IRF2BPL, IRF3, IRF5, IRF6, IRF7, IRF9, IRGM, IRGQ, IRS1, IRS2, IRS4, IRX1, IRX5, ISCA1, ISCA2, ISCU, ISG15, ISG20, ISG20L2,
ISL1, ISL1-DT, ISL2, ISLR2, ISOC1, ISOC2, IST1, ISX, ISY1, ISY1-RAB43, ISYNA1, ITCH, ITFG1, ITFG2, ITFG2-AS1, ITGA2B, ITGA3, ITGA4, ITGA5, ITGA6, ITGA7, ITGA9, ITGA9-AS1, ITGAE, ITGAM,
ITGAV, ITGAX, ITGB1, ITGB1-DT, ITGB1BP1, ITGB2, ITGB2-AS1, ITGB3, ITGB3BP, ITGB4, ITGB5, ITGB6, ITGB7, ITGB8, ITIH1, ITIH4, ITK, ITLN2, ITM2A, ITM2C, ITPA, ITPK1, ITPKA, ITPKB, ITPKC,
ITPR1, ITPR1-DT, ITPR2, ITPR3, ITPRID2, ITPRIP, ITPRIPL1, ITPRIPL2, ITSN1, ITSN2, IVD, IVNS1ABP, IWS1, IYD, IZUMO1, IZUMO2, IZUMO4, JADE1, JADE2, JAG1, JAG2, JAGN1, JAK1, JAK2, JAK3,
JAKMIP1-DT, JAKMIP2, JAKMIP3, JAM3, JAML, JARID2, JARID2-AS1, JAZF1, JDP2, JHY, JKAMP, JMJD1C, JMJD1C-AS1, JMJD4, JMJD4P1, JMJD6, JMJD7, JMJD7-PLA2G4B, JMJD8, JMY, JOSD1, JOSD2, JPH1, JPH2, JPH4,
JPT1, JPT2, JPX, JRK, JRKL, JSRP1, JTB, JTB-DT, JUN, JUNB, JUND, JUP, KANK1, KANK2, KANK3, KANK4, KANSL1, KANSL1-AS1, KANSL1L, KANSL2, KANSL3, KANTR, KARS1, KAT14, KAT2A,
KAT2B, KAT5, KAT6A, KAT6B, KAT7, KAT8, KATNA1, KATNAL1, KATNAL2, KATNB1, KATNBL1, KATNIP, KAZALD1, KAZALD1-DT, KAZN, KBTBD11-OT1, KBTBD12, KBTBD2, KBTBD3, KBTBD4, KBTBD6, KBTBD6-DT, KBTBD7, KBTBD8, KCMF1,
KCNAB1, KCNAB2, KCNB1, KCNC1, KCNC2, KCNC3, KCNC4, KCNC4-DT, KCND1, KCND2, KCND3, KCNE3, KCNE4, KCNG1, KCNG3, KCNH1, KCNH2, KCNH3, KCNH4, KCNH5, KCNH6, KCNIP1, KCNIP1-AS1, KCNIP2, KCNIP2-AS1,
KCNIP3, KCNJ10, KCNJ11, KCNJ12, KCNJ13, KCNJ2, KCNJ4, KCNJ6, KCNK1, KCNK12, KCNK13, KCNK2, KCNK4-CATSPERZ, KCNK5, KCNK6, KCNK7, KCNK9, KCNMA1, KCNN3, KCNN4, KCNQ1, KCNQ1OT1, KCNQ2, KCNQ4, KCNS1,
KCNS2, KCNT1, KCNT2, KCP, KCTD1, KCTD10, KCTD11, KCTD12, KCTD13, KCTD14, KCTD15, KCTD16, KCTD17, KCTD18, KCTD19, KCTD2, KCTD20, KCTD21, KCTD21-AS1, KCTD3, KCTD5, KCTD6, KCTD7, KCTD8, KCTD9,
KDELR1, KDELR2, KDELR3, KDF1, KDM1A, KDM1B, KDM2A, KDM2B, KDM3A, KDM3B, KDM4A, KDM4B, KDM4C, KDM4D, KDM5A, KDM5B, KDM5C, KDM5D, KDM6A, KDM6B, KDM7A, KDM7A-DT, KDM8, KDSR, KDSR-DT,
KEAP1, KEL, KF459542.1, KGD4, KHDC1, KHDC1-AS1, KHDC4, KHDRBS1, KHDRBS2, KHDRBS3, KHK, KHNYN, KHSRP, KIAA0040, KIAA0232, KIAA0319, KIAA0319L, KIAA0513, KIAA0586, KIAA0753, KIAA0825, KIAA0930, KIAA1143, KIAA1191, KIAA1217,
KIAA1328, KIAA1549, KIAA1586, KIAA1614, KIAA1671, KIAA1958, KIAA2013, KICS2, KIDINS220, KIF11, KIF12, KIF13A, KIF13B, KIF14, KIF15, KIF16B, KIF17, KIF18A, KIF18B, KIF19, KIF1A, KIF1B, KIF1C, KIF20A, KIF20B,
KIF21A, KIF21B, KIF22, KIF23, KIF23-AS1, KIF25, KIF26A, KIF26B, KIF27, KIF2A, KIF2C, KIF3A, KIF3B, KIF3C, KIF4A, KIF5A, KIF5B, KIF5C, KIF6, KIF9, KIFAP3, KIFBP, KIFC1, KIFC2, KIFC3,
KILH, KIN, KIR3DX1, KIRREL3, KIRREL3-AS3, KIT, KITLG, KIZ, KLC1, KLC2, KLC3, KLC4, KLF1, KLF10, KLF11, KLF13, KLF15, KLF16, KLF2, KLF2-DT, KLF2P2, KLF2P4, KLF3, KLF4, KLF4P1,
KLF5, KLF6, KLF7, KLHDC1, KLHDC10, KLHDC2, KLHDC3, KLHDC4, KLHDC8A, KLHDC8B, KLHL11, KLHL12, KLHL17, KLHL18, KLHL2, KLHL20, KLHL21, KLHL22, KLHL24, KLHL25, KLHL26, KLHL27, KLHL28, KLHL30, KLHL31,
KLHL32, KLHL33, KLHL35, KLHL36, KLHL38, KLHL42, KLHL5, KLHL6, KLHL6-AS1, KLHL7, KLHL8, KLHL9, KLK10, KLK13, KLK15, KLK2, KLK3, KLK4, KLK8, KLKP1, KLLN, KLRG1, KLRK1, KMT2A, KMT2B,
KMT2C, KMT2D, KMT2E, KMT5A, KMT5B, KMT5C, KNDC1, KNG1, KNL1, KNOP1, KNSTRN, KNTC1, KPNA1, KPNA2, KPNA3, KPNA4, KPNA5, KPNA6, KPNB1, KPNB1-DT, KPTN, KRABD2, KRABD3, KRABD4, KRABD5,
KRAS, KRCC1, KREMEN1, KREMEN2, KRI1, KRIT1, KRR1, KRT10, KRT10-AS1, KRT13, KRT18P55, KRT18P67, KRT23, KRT3, KRT39, KRT7, KRT73-AS1, KRT8, KRT80, KRT8P12, KRTAP1-4, KRTAP10-1, KRTAP10-2, KRTAP10-4, KRTAP17-1,
KRTAP2-3, KRTAP2-4, KRTAP2-5P, KRTAP4-1, KRTAP4-2, KRTAP4-6, KRTAP4-7, KRTAP4-9, KRTAP5-10, KRTAP5-11, KRTAP5-2, KRTAP5-5, KRTAP5-7, KRTAP5-9, KRTAP5-AS1, KRTAP9-3, KRTAP9-4, KRTAP9-8, KRTCAP2, KRTCAP3, KRTDAP, KSR1, KTI12, KTN1, KTN1-AS1,
KU-MEL-3, KXD1, KYAT1, KYAT3, KYNU, L1CAM, L2HGDH, L3HYPDH, L3MBTL1, L3MBTL2, L3MBTL3, LACC1, LACTB, LACTB2, LACTB2-AS1, LACTBL1, LAD1, LAGE3, LAIR1, LAMA1, LAMA2, LAMA3, LAMA4, LAMA5, LAMA5-AS1,
LAMB1, LAMB2, LAMB3, LAMC2, LAMC3, LAMP1, LAMP2, LAMP3, LAMTOR1, LAMTOR2, LAMTOR3, LAMTOR4, LAMTOR5, LAMTOR5-AS1, LANCL1, LANCL2, LAP3, LAP3P1, LAPTM4A, LAPTM4B, LAPTM5, LARGE-AS1, LARGE1, LARGE1-AS1, LARGE2,
LARP1, LARP1B, LARP4, LARP4B, LARP4B-DT, LARP7, LARS1, LARS2, LAS1L, LASP1, LATS1, LATS2, LAX1, LAYN, LBH, LBHD1, LBR, LBX2, LCA5, LCA5L, LCDR, LCE1F, LCLAT1, LCMT1, LCMT1-AS1,
LCN12, LCN15, LCN2, LCN6, LCN8, LCN9, LCOR, LCORL, LCP1, LCP2, LCT-AS1, LDAF1, LDAH, LDB1, LDB2, LDC1P, LDHA, LDHB, LDHBP1, LDHC, LDHD, LDLR, LDLRAD3, LDLRAD4, LDLRAP1,
LDOC1, LEAP2, LEF1, LEF1-AS1, LEFTY1, LEFTY2, LEKR1, LEMD1, LEMD2, LEMD3, LENEP, LENG1, LENG8, LENG8-AS1, LENG9, LEO1, LEPR, LEPROT, LEPROTL1, LETM1, LETM2, LETMD1, LFNG, LGALS1, LGALS12,
LGALS3, LGALS3BP, LGALS4, LGALS8, LGALS8-AS1, LGALS9, LGALSL, LGI4, LGMN, LGR4, LGR4-AS1, LGR6, LHB, LHFPL2, LHFPL3-AS1, LHFPL4, LHFPL5, LHFPL6, LHPP, LHX1, LHX2, LHX3, LHX4, LHX6, LHX9,
LIAS, LIAT1, LIF, LIFR-AS1, LIG1, LIG3, LIG4, LILRB3, LIMA1, LIMCH1, LIMD1, LIMD2, LIME1, LIMK1, LIMK2, LIMS1, LIMS2, LIN28A, LIN28B, LIN28B-AS1, LIN37, LIN52, LIN54, LIN7B, LIN7C,
LIN9, LINC-PINT, LINC00028, LINC00102, LINC00113, LINC00173, LINC00229, LINC00240, LINC00244, LINC00261, LINC00301, LINC00304, LINC00327, LINC00339, LINC00426, LINC00463, LINC00466, LINC00467, LINC00471, LINC00473, LINC00479, LINC00484, LINC00485, LINC00494, LINC00501,
LINC00506, LINC00523, LINC00538, LINC00570, LINC00574, LINC00607, LINC00609, LINC00620, LINC00626, LINC00629, LINC00652, LINC00654, LINC00656, LINC00658, LINC00659, LINC00661, LINC00662, LINC00664, LINC00665, LINC00667, LINC00680, LINC00682, LINC00690, LINC00705, LINC00706,
LINC00837, LINC00839, LINC00847, LINC00852, LINC00853, LINC00863, LINC00867, LINC00869, LINC00870, LINC00881, LINC00886, LINC00896, LINC00910, LINC00921, LINC00922, LINC00933, LINC00934, LINC00937, LINC00941, LINC00942, LINC00954, LINC00957, LINC00964, LINC00973, LINC01003,
LINC01011, LINC01012, LINC01018, LINC01020, LINC01036, LINC01053, LINC01066, LINC01074, LINC01089, LINC01090, LINC01101, LINC01104, LINC01115, LINC01116, LINC01117, LINC01126, LINC01128, LINC01134, LINC01140, LINC01142, LINC01143, LINC01144, LINC01145, LINC01164, LINC01168,
LINC01169, LINC01215, LINC01229, LINC01234, LINC01257, LINC01260, LINC01264, LINC01266, LINC01270, LINC01273, LINC01275, LINC01278, LINC01282, LINC01285, LINC01291, LINC01315, LINC01322, LINC01336, LINC01342, LINC01347, LINC01353, LINC01356, LINC01359, LINC01366, LINC01381,
LINC01399, LINC01404, LINC01409, LINC01426, LINC01431, LINC01433, LINC01435, LINC01443, LINC01444, LINC01465, LINC01485, LINC01498, LINC01506, LINC01508, LINC01511, LINC01523, LINC01524, LINC01535, LINC01547, LINC01551, LINC01558, LINC01563, LINC01565, LINC01567, LINC01569,
LINC01572, LINC01574, LINC01585, LINC01586, LINC01589, LINC01600, LINC01606, LINC01607, LINC01609, LINC01623, LINC01625, LINC01629, LINC01635, LINC01639, LINC01667, LINC01686, LINC01690, LINC01703, LINC01704, LINC01711, LINC01730, LINC01742, LINC01748, LINC01756, LINC01767,
LINC01775, LINC01777, LINC01778, LINC01780, LINC01815, LINC01816, LINC01827, LINC01840, LINC01843, LINC01844, LINC01856, LINC01864, LINC01880, LINC01890, LINC01902, LINC01909, LINC01910, LINC01914, LINC01928, LINC01950, LINC01970, LINC01972, LINC01973, LINC01990, LINC02009,
LINC02018, LINC02022, LINC02026, LINC02028, LINC02029, LINC02040, LINC02043, LINC02047, LINC02052, LINC02068, LINC02071, LINC02072, LINC02075, LINC02078, LINC02093, LINC02125, LINC02128, LINC02139, LINC02140, LINC02153, LINC02166, LINC02168, LINC02169, LINC02175, LINC02181,
LINC02210, LINC02210-CRHR1, LINC02213, LINC02223, LINC02226, LINC02236, LINC02259, LINC02266, LINC02268, LINC02273, LINC02280, LINC02282, LINC02288, LINC02290, LINC02314, LINC02321, LINC02323, LINC02324, LINC02325, LINC02343, LINC02352, LINC02356, LINC02361, LINC02366, LINC02372
